# Neutrophil Differentiation

Organism: Homo sapiens
Source: miEAA, TAM Function precursor

microRNAs (3):
hsa-mir-9-2, hsa-mir-9-1, hsa-mir-9-3
